GO0007435 salivary gland morphogenesis
Mus musculus, miEAA, miRWalk GO mature

microRNAs (10):
- mmu-miR-124-3p
- mmu-miR-149-5p
- mmu-miR-181a-5p
- mmu-miR-24-3p
- mmu-miR-30a-5p
- mmu-miR-30e-5p
- mmu-miR-31-5p
- mmu-miR-340-5p
- mmu-miR-34b-5p
- mmu-miR-7b-5p
